PD241913
Homo sapiens, Probes & Drugs

Targets (5):
- CA1 (carbonic anhydrase 1): biochemical pActivity 5.18
- CA12 (carbonic anhydrase 12): biochemical pActivity 8.21
- CA2 (carbonic anhydrase 2): biochemical pActivity 5.75
- CA9 (carbonic anhydrase 9): biochemical pActivity 8.16
- MTCA1: biochemical pActivity 6.5
